Organism: Homo sapiens
Source: Harmonizome dataset GeneSigDB Published Gene Signatures
Set type: PubMedID
Association: gene-PubMedID associations by PubMedID of publication reporting gene signature
Measurement: association by data aggregation

Genes (555):
ABCC1, ACOT7, ACSF2, ACTR6, ACVR1, ACYP1, ACYP2, ADCY2, ADGRA2, ADK, ADRA2C, AFAP1L2, AGL, AHSA2P, AIG1, AKAP11, ALS2, AMACR, ANKK1, ANKRD36B, ANXA6, AP2B1, APLP2, ARHGEF3, ARL2BP,
ARL3, ARL4A, ARMCX1, ARMCX3, ARNT2, ARPC2, ASB3, ASCC3, ASF1A, ASGR1, ASXL1, ATF2, ATF7IP2, ATOX1, ATP1B3, ATP5F1E, ATP6V0B, ATP6V1C1, ATP6V1G1, ATP6V1H, AUTS2, AXIN2, B4GALT4, BAZ2B, BBS2,
BBX, BCL6, BECN1, BLVRA, BMI1, BMP7, BNIP3L, BRF2, BTAF1, BTBD1, BTG3, BUB3, C1D, C1GALT1C1, C7orf25, CA4, CAB39, CADPS, CALM2, CAMTA1, CAPN10, CAPN7, CAPS, CASP9, CAST,
CBLB, CBX3, CCAR1, CCDC170, CCT6B, CD200, CDC14B, CDC42EP3, CDH11, CDK5RAP2, CDKN1C, CDS2, CEMIP2, CEP15, CETN1, CETN2, CGRRF1, CHL1, CHN1, CHST1, CHST11, CIART, CKLF, CLDN5, CLIC1,
CLK2, CNOT2, CNOT8, COL13A1, COL4A6, COPS4, COX11, CPEB4, CPSF2, CPT1C, CRABP2, CRLS1, CRYZ, CSNK1A1, CSNK1A1L, CSRP2, CSTB, CTNNA1, CTNNB1, CTNNBL1, CTSB, CUL5, CXCR4, CYB5R2, CYRIB,
DACH1, DBN1, DCXR, DDAH2, DDB2, DDX24, DDX5, DHCR7, DHFR, DIAPH2, DIRAS3, DKK4, DMRT2, DMTF1, DNAH9, DNM1L, DPYD, DR1, DTX3, DUT, DVL2, DYM, DYRK1A, DZIP3, ECHS1,
EDN3, EFL1, EFNA3, EIF4E, EIF4G2, EIF4G3, ELMOD2, EMILIN2, ENPP2, ENPP3, EPM2AIP1, ETV4, ETV5, EVI2A, FADS1, FADS2, FBH1, FBXL7, FBXO15, FBXO30, FBXO32, FCHSD2, FEZ2, FLRT3, FMNL2,
FN1, FNBP4, FNTB, FOCAD, FOSL2, FSIP2, FYN, FZD10, FZD7, GABARAPL2, GADD45A, GALNT3, GBE1, GCC2, GCM1, GNAI1, GNB1, GOPC, GPD1L, GPRASP2, GRN, GRPEL2, GSKIP, GSS, GTF2E1,
GTF3C1, H3-3A, HABP4, HAND2, HARS2, HAT1, HDAC2, HECTD1, HEY1, HEY2, HIBADH, HK1, HMGB1, HOXB2, HOXB5, HOXB6, HOXC5, HOXC9, HPGD, HPS4, HSBP1, HSDL1, HSF2, ID2, IER5,
IFI44, IFNGR2, IGF2R, IGFBP3, IGFBP7, ITK, ITM2C, ITPR1, JAG1, JAM2, KIFBP, KLF7, KLHL5, KLHL8, KLHL9, LAMA2, LAMA3, LAMP1, LAMP5, LAMTOR5, LAPTM4A, LGALS1, LIX1, LMO4, LPIN1,
LRCH2, LRRC20, LRRFIP2, LSAMP, LUC7L, MAFG, MAGED2, MAGI1, MAL2, MALT1, MAP1LC3B, MAP2K1, MAP3K7, MAP3K8, MAP4K4, MAP4K5, MAP6, MAP9, MATR3, MCM3, MCM6, MDK, MFN2, MGLL, MGST2,
MGST3, MIMS2, MKKS, MMD, MMP2, MMP28, MPDZ, MPP1, MRPL1, MRPL33, MRPL46, MRTFB, MSI2, MSRA, MSRB2, MT3, MUM1, MYEF2, MYH11, MYO10, MYO9A, NAP1L1, NAV2, NCKAP1, NDUFA5,
NDUFA8, NECTIN3, NEDD1, NEK3, NET1, NFAT5, NFIA, NIPA2, NIPSNAP1, NIPSNAP3A, NISCH, NKAIN2, NKTR, NMNAT2, NNT, NOTCH2, NOTUM, NPNT, NPTX2, NRXN3, NTNG2, NUP133, OCRL, OGDHL, OLFML3,
OSBPL6, OXSR1, PAIP2, PAX4, PCBP4, PCCA, PCDH7, PCNA, PDCL, PDE6A, PDXK, PEPD, PEX14, PEX3, PFDN4, PFKM, PFN2, PGK1, PGRMC1, PHF13, PHLDA1, PIGB, PIM1, PKM, PKP4,
PLCB3, PLCE1, PLEKHA5, PLRG1, PLS3, PNMA1, PNMT, POGLUT2, POLB, POLI, POLK, PON2, PPARA, PPFIBP2, PPHLN1, PPIL4, PPP1R2, PPP3CC, PRDM1, PRDX2, PRKAR1A, PRKCZ, PRKRA, PRXL2A, PSD3,
PSMB4, PTCD2, PTPRG, PXK, PYGL, QPCT, RACGAP1, RAD21, RALBP1, RANBP3, RAPGEF3, RASL11A, RASL11B, RB1, RBBP4, RBM24, RBMS1, RBP1, RCBTB1, RCN2, RECK, RGS13, RGS5, RHEB, RIMS3,
RNASEL, RNF139, RNF6, RNF7, ROBO3, ROCK2, RORA, RRAGA, RTF2, RUVBL1, RYK, S100A11, S100A6, SACS, SAP30, SASH1, SC5D, SCML1, SCRN1, SEC23A, SELENBP1, SGCB, SH2D4A, SIAH1, SLC15A4,
SLC17A5, SLC1A5, SLC20A2, SLC22A23, SLC24A1, SLC24A3, SLC24A4, SLC25A13, SLC25A14, SLC25A24, SLC25A4, SLC26A11, SLC26A2, SLC2A12, SLC35A1, SLC35A5, SLC35G6, SLC39A6, SLC3A2, SLC40A1, SLC52A2, SLC7A8, SLITRK2, SLU7, SMAD3,
SMARCA4, SMNDC1, SMPX, SMURF2, SNAPC1, SNAPC5, SNCAIP, SNTB1, SNURF, SNX10, SON, SP5, SPRY4, SPTLC1, SQLE, SRP14, SS18, ST3GAL5, STAG2, STARD3, STARD3NL, STK38, STRAP, STX2, STX7,
SUMO3, SUPV3L1, SUSD1, SUZ12, SYT6, TANK, TARDBP, TARS3, TAX1BP1, TBC1D14, TBCA, TBCE, TBK1, TBX3, TCAP, TCF7, TCN2, TERF2IP, TFCP2, TFE3, TFRC, TGFA, TGFBR3, THSD1, TIMELESS,
TLL1, TMEFF2, TMEM25, TMEM44, TMEM45B, TMEM74B, TMSB10, TNFRSF11B, TNFRSF1B, TNFRSF25, TPD52L1, TPR, TRAM1L1, TRIM2, TRIM4, TSPAN5, TSPYL5, TTC8, TTLL1, TUBD1, TWIST2, UBE2E2, UBE2N, UCK2, UGCG,
UNG, USP1, USP11, USP15, UXS1, VIM, WBP4, WDR7, WIF1, WSB1, XPOT, XRCC5, YEATS2, YWHAZ, ZAP70, ZCCHC14, ZDHHC17, ZFR, ZNF12, ZNF184, ZNF185, ZNF207, ZNF230, ZNF3, ZNF442,
ZNF462, ZNF529, ZNF567, ZNF600, ZSCAN26

Gene set: 19235837-TableS2a
Study: PMID:19235837
Link: http://genesigdb.org/genesigdb/signaturedetail.jsp?signatureId=19235837-TableS2a
